# HOXC4 human tf ARCHS4 coexpression

Organism: Homo sapiens
Source: Enrichr library ARCHS4 TFs Coexp
Set type: genes whose expression correlates most with the named gene across public RNA-seq samples
Resource: http://amp.pharm.mssm.edu/archs4

Genes (299):
ILF3, ESPL1, MAML1, TICRR, FBXL19, HNRNPAB, HOXC10, TCOF1, INPPL1, E2F1, CDK16, RP11-534L20.4, ESRP2, LRP3, MAN2C1, CARM1, KLHL17, DVL3, RPS4X, MBD3, HOXC9, ZNF768, PTBP1, ZNF282, NCLN,
TNPO2, HOXD4, CLK2, XRCC3, POM121, WDR62, ISL2, HOXA10, HOXC11, UBAP2L, NRARP, DLX4, FKBP4, SIX1, HOXB5, TLX1, KCTD15, HOXB2, TRIM41, DHFR, SF1, PATL1, TROAP, CLASRP, ENTREP3,
SPINDOC, HOXB6, MNX1, KMT2D, SRCAP, SLC1A5, LMNB2, SLC25A10, PKMYT1, EEF2, AMH, HOXD3, PRRC2B, SETD1A, LINC02693, GSK3A, MAZ, SNRPA, MRPL12, EMD, RPL27, ARHGDIA, PPP5C, EDRF1, HCFC1,
TFDP1, BCOR, HOXA4, KHSRP, HOXC13, CHTF18, HOXC5, PGAM5, AL589743.1, PES1, CEP170B, HOXA3, HMG20B, SRRT, SRRM2, ZMIZ2, ZNF711, ATAD3A, BRAT1, RECQL4, PLCG1, ZNF512B, DAZAP1, RP11-5A19.5, HOXB9,
UQCC3, STUB1, SLFNL1, TAOK2, TRIM11, NOP14, CDK10, TONSL, SCAF1, HOXB7, GCN1, RPL23AP42, SERBP1, PIP5K1A, KMT2B, SRM, FANCA, IQGAP3, DDX39B, PRPF8, IRS4, CHCHD10, RNF40, AKT1, ERF,
PRR22, EME2, PAX2, WDR5, NEURL4, GOLGA2P7, KLC2, SMG5, CNOT3, DMPK, AC009336.19, PLXNA3, MRPS34, IRAK1, ATF4, SCRIB, CLUH, STC2, KDM5C, SMC1A, HOXD8, RPS17, SAMD11, MDC1, KIF7,
HOXD13, STRN4, IRF2BP1, SLC7A1, BRD2, FOXC1, PRCC, ZNF777, FOXK2, TMUB1, EIF4G1, MAPK12, ZNF154, UBA1, TAF15, SF3A2, RHBDL1, ZNF598, NT5C3B, ZMYND19, NKX2-5, RNF187, AMOT, C1QBP, SPP2,
HOXC8, CSNK1E, UBA2, ANKRD13B, HOXA11, PTOV1, H2AX, SF3A1, AKT1S1, SLC22A5, COCH, DUS1L, NKX2-4, MKI67, RPS2P5, SYMPK, TFAP2A, NAA10, POM121C, SPEN, CHERP, JMJD8, INO80E, SENP3, HOXD10,
HMX1, LRRC45, CAPN15, RP11-1029F8.1, HOXD9, UBE2S, HNRNPUL1, KPNB1, POLR2A, NDOR1, PAX9, PELP1, TBX1, SCML1, TMEM132E, CTB-60B18.10, THOP1, SSRP1, RCC1, RPS2, HOXD11, PKN3, ANKRD52, SNRNP70, UBALD1,
RAI1, B4GALNT3, HNRNPL, SUPT5H, DDX11, BTBD2, RPL4, SAMD4B, YBX1, MEN1, SHMT2, SRF, CHAF1A, FNBP1P1, PRDM13, U2AF2, DDX54, UBQLN4, ZNF3, ACIN1, MTA1, ZNF703, SNAPC4, HAUS5, CDC25A,
CDT1, FBRSL1, CEBPE, ZNF664, SFPQ, TRAP1, TBC1D9B, MYBBP1A, TMEM259, ZBTB12, EGR3, RAC3, UBTF, FBXO17, HES4, SRSF9, HOXA5, PPAN, ATXN2L, ZNF503, HOXB3, NXPH4, PRPF19, HOXB8, RBM42,
VARS1, POLE, TBX2, FGFRL1, NOC2L, IPO4, CDKN2A, GTF3C1, LBX1, RP6-24A23.6, AKT2, FOXM1, ALYREF, RABL6, WIZ, PRRC2A, TRIM28, ATN1, FUS, MYBL2, UBE2M, ENTR1, VARS2, MLST8
